Organism: Homo sapiens
Source: Enrichr library Rummagene transcription factors
Set type: gene sets mined from supplementary tables of open-access papers
Resource: https://rummagene.com/

Genes (166):
ABTB2, ACKR3, ACP5, AGRN, ANKRD11, ANKZF1, APOL6, ARID3A, ARID3B, ARID5A, ATF3, ATP1B1, B9D1, BATF3, BCL2, BLVRA, BRD3, CCL17, CCL18, CCL22, CCL3, CCL3L1, CCL3L3, CCL4, CCL4L1,
CCL4L2, CCND2, CCR7, CD151, CD226, CD274, CD44, CERS6, CFAP418, CFLAR, CHAC1, CHST7, CLIP2, CR2, CSF1R, CTH, CYTH3, DDX60, DENND5A, DLGAP4, DUSP2, DUSP4, EBI3, ENO2, ENPP4,
ENTPD1, ERICH2, F11R, FCGR2A, FSCN1, GAA, GBP1, GBP2, GBP3, GNL3L, HEG1, HIP1, HSPA1B, HSPB1, IER3, IFFO2, IFI27, IFI27L1, IFI27L2, IFI44L, IFIH1, IFIT1, IFIT1B, IFIT3, IFITM1,
IFITM3, IL2RA, IL2RB, IL4I1, IRF4, KCNN4, KIF13B, KLK1, LACTB, LAMB3, LAMP3, LGALS1, LGALS9, LGALS9B, LGALS9C, LILRA1, LILRA2, LILRA3, LILRA4, LILRA6, LILRB1, LILRB2, LILRB5, LITAF, LMNA,
LTK, LY75, LY75-CD302, MAN1A1, MAPK13, MARCKS, MMP7, MT-CO1, MXI1, MYBPC2, NAMPT, NCK2, NCOR1, NECTIN2, NHLRC3, NINJ1, NKG7, NOTCH2, OAS2, OASL, P2RX4, PBX4, PRDM1, PREX1, PSEN2,
RAB13, RASSF4, RHEBL1, RIGI, RNF213, RRAGD, RSAD2, RSPH1, SCN7A, SELL, SEMA7A, SGPP2, SLAMF1, SLAMF7, SLC18B1, SLC26A11, SLC75A1, SMAD7, SMCO2, SPACA3, SQOR, SRGN, STAT4, STX11, TCAF2,
TCAF2C, TIMP1, TMEM132A, TNFAIP3, TNFRSF8, TNFRSF9, TNFSF10, TNK1, TOGARAM1, USP18, USP41P, VDR, WIPI1, ZBTB32, ZDHHC14, ZMIZ1

Set: PMC6275272-FEB4-8-1977-s006.docx-0-Supplementary Table S1 Downregulated Genes Under MYC Knockdown In AMU-ML2 Cells 1 MYC
Study: PMC6275272
